Organism: Homo sapiens
Source: ChEA3 tissue library, muscle
Content: genes co-expressed with the factor in samples of this tissue

Co-expressed genes (300):
NF1P8, CSAG4, NXF2, RP11-956J14.2, GTF2IP6, HNRNPA3P4, HNRNPA1P9, SKA2P1, ACTBP9, CT45A10, RPS3AP9, ACTG1P15, SETSIP, H2AC1, CT45A8, RP11-340I6.6, CT45A1, HNRNPA1P65, CXorf49, CXorf49B, CFL1P2, AC109815.2, CT45A2, FKBP4P1, EIF5AP2,
NKX6-3, HMGB1P13, MAP2K1P1, HNRNPA3P14, RP11-669B18.1, CT45A9, RP11-124D9.1, CT45A5, MAGEA11, HNRNPA1P64, CT45A6, HNRNPA3P6, RPL7AP58, AC073464.11, NCAPD2P1, RP11-9L18.2, RBBP4P5, HNRNPA1P51, HNRNPA1P2, PDCD11, CTD-2033A16.2, UBE2MP1, NUCLEOLIN, AC103563.3, EIF4A2P4,
NOLC1, ATAD2, PRAME, XRCC6P4, MAGEA2B, NPM1P31, XAGE1B, CIMIP2A, MAGEA6, EEF1A1P33, TUBA3E, MESTP3, CCND3, AC073610.5, CT45A3, XAGE1A, RP11-433A19.2, RP11-247C2.1, SNX18P14, MED15P7, RP11-325P15.2, NF1P7, RPL13P, RP11-424C20.2, NAT10,
GAGE2A, HNRNPA1P30, KRTAP3-2, ANKRD26P1, HORMAD1, HNRNPA1P13, HNRNPA1P38, EIF4A1P4, PTMAP3, RP11-640N20.9, ORC1, XRCC6P3, HNRNPA1P23, HNRNPA1P39, NAP1L4P3, DSCR4, RPL5P5, CTAG1B, EIF4A1P7, CYP51A1P1, RP3-486D24.1, RBBP4P3, HSPA8P11, RPL5P27, HNRNPKP4,
MED15P1, RP5-1100H13.3, EIF4A1P5, DDX21, ASS1P9, NF1P6, RCC2P8, HNRNPA1P4, PTMAP2, ZNF736P6Y, CBX3P1, RP11-550I15.1, NUP188, CTAG1A, SLC25A5P2, RP11-156F23.2, HJURP, DUSP6, RPSAP61, LA16C-60G3.8, ACTBP11, RP11-537H15.4, RPL23AP63, EIF2S2P2, HNRNPA1P22,
RP11-701I24.1, HNRNPA1P55, DSCR8, H2BC1, RP11-494M8.1, RPL36A-HNRNPH2, GAGE1, RP11-745A24.2, GLTPP1, CTAG2, MAGEA10, RP11-267D19.2, RP11-141P6.1, RPS11P7, RP11-402P6.12, RP11-134K13.2, PBX2P1, MAP2, NPM1P35, HNRNPCP9, DNMT1, CYRIB, HNRNPA1P18, KCNG3, MED30,
RPEL1, TNFRSF8, HSPD1P7, HNRNPA1P56, KCTD9P6, NF1P4, PRPF4, NOP2, HNRNPA1P52, RP3-347M6.2, RP11-312J18.5, EIF2S3B, KLRC2, PSMB7P1, NOP56P3, DNAJA1P2, SGO2, ETV4, DOCK10, RPL10P5, RP11-386G11.11, ASAP1, RP11-752G15.4, RP11-533F5.2, PPAN,
RP11-195B21.3, CBX3P9, KMT5AP1, RP11-312J18.3, PPRC1, ZNF887P, TOE1, CEACAM21, RP11-140L24.4, AC005822.1, YBX1P6, LHFPL3, EDN3, GAGE12J, RP11-1012A1.7, RP11-589F5.4, GLRXP1, RPL5P3, AK6P2, SETP16, WDR3, NEK2P4, MAGEA5P, LRTM2, MTBP,
AC004129.9, HNRNPA1P32, SLC25A5P3, AC007325.3, AC023491.1, DBF4P1, HNRNPA1P27, DDX31, DPH3P1, DSCC1, RCC1, OR8G3, RPS2P35, PPP1R11P1, AL022344.2, NPM1P41, KLRC3, DBF4, RP4-595K12.1, RP11-193H5.2, RP11-97C18.1, TTLL4, TOP1, QSOX2, PPIAP31,
HSPD1, MTHFD2P7, ANP32BP1, CNOT9, AC004987.10, RP5-1106E3.1, GATAD2A, HNRNPA3P5, RP11-655B23.1, HNRNPA1P17, UHRF1, DDX39A, NOL8, NPM1P39, RP11-402J6.3, HNRNPA3P3, MESTP4, AC243687.1, HNRNPA1P5, HNRNPA1P42, CCT5P2, ISCA1P6, HNRNPA1P28, RPS4XP8, SETP14,
RP11-941H19.2, HNRNPA1P71, NBPF4, VAX1, UBE2SP1, KPNB1, AC074121.4, AC009961.2, SNRNP40, EZH2, SETP8, PUS7, TUFMP1, RPL17P26, RPL14P3, FAM171B, RAC1P2, RP11-561N12.2, CDCA8, RP5-925F19.1, RBBP4P4, RP11-760D2.10, HNRNPA1P8, RP11-7G12.1, PCDHB6,
RP11-405A12.1, EIF4A1P3, CDC20P1, ST13P2, MAP2K1, RPL12P38, HSPD1P2, POLR3D, CTD-2013N17.1, RBMXP2, RP1-258N20.3, GS1-21A4.2, RPS2P48, MED15P6, TMEM209, RPL29P7, ST13P4, ZC3HAV1, CTSL3P, STIL, RAD21, PAICSP4, MAGEA12, BZW1P1, ODF2

Transcription factor: MYC (MYC proto-oncogene, bHLH transcription factor)
